SLAMF1 (Homo sapiens): relations recorded in MSigDB transcription factor motif sets

SLAMF1 has its expression controlled by ETS2; MEF2A; STAT1; STAT5B.